Organism: Xenopus laevis
Source: Gene Ontology annotations
Aspect: biological process
Evidence codes: IEA electronic annotation; ISS sequence or structural similarity

Genes annotated directly (3):
- clasp1.S (cytoplasmic linker associated protein 1 S homeolog): acts upstream of or within, ISS
- clasp1.L (cytoplasmic linker associated protein 1 L homeolog): acts upstream of or within, ISS
- bccip.L (BRCA2 and CDKN1A interacting protein L homeolog): acts upstream of or within, ISS

Genes annotated directly: acts upstream of or within, IEA (4):
cep20.L, cep350.L, cep350.S, cep43.L

Further genes annotated to more specific terms (1):
pcm1.L

GO term: microtubule anchoring
Any process in which a microtubule is maintained in a specific location in a cell.
Identifier: GO:0034453
Parent terms: is a microtubule cytoskeleton organization
Child terms with annotated genes: microtubule anchoring at microtubule organizing center (1)
